Organism: Canis lupus familiaris
Source: Gene Ontology annotations
Aspect: biological process
Evidence codes: IBA biological aspect of ancestor; IEA electronic annotation

Genes annotated directly (3):
- BOLL (boule homolog, RNA binding protein): involved in, IBA; IEA
- DAZL (deleted in azoospermia like): involved in, IBA; IEA
- HABP4 (hyaluronan binding protein 4): involved in, IBA; IEA

Genes annotated directly: involved in, IEA (10):
- DHX29 (DExH-box helicase 29)
- EIF2B1 (eukaryotic translation initiation factor 2B subunit alpha)
- EIF2B2 (eukaryotic translation initiation factor 2B subunit beta)
- EIF2B5 (eukaryotic translation initiation factor 2B subunit epsilon)
- KHDRBS1 (KH RNA binding domain containing, signal transduction associated 1)
- LARP1 (La ribonucleoprotein 1, translational regulator)
- MTOR (mechanistic target of rapamycin kinase)
- POLR2G (RNA polymerase II subunit G)
- RPS6KB1 (ribosomal protein S6 kinase B1)
- UHMK1 (U2AF homology motif kinase 1)

Further genes annotated to more specific terms (4):
METTL3, NCK1, PKP1, PPP1R15A

GO term: positive regulation of translational initiation
Any process that activates or increases the frequency, rate or extent of translational initiation.
Identifier: GO:0045948
Synonyms: up regulation of translational initiation; up-regulation of translational initiation; upregulation of translational initiation
Parent terms: is a regulation of translational initiation; is a positive regulation of translation
Regulates: positively regulates translational initiation
Child terms with annotated genes: positive regulation of translational initiation in response to stress (1); positive regulation of cytoplasmic translational initiation (3)
